Organism: Danio rerio
Source: ZFIN single-gene phenotypes, by affected structure or process
Aspect: biological process

Genes whose perturbation gives this phenotype (1):
- musk (muscle, skeletal, receptor tyrosine kinase): (disrupted) WT + MO1-musk ZDB-PUB-070212-37; (disrupted) musk<tbr307/tbr307> ZDB-PUB-070212-37; (disrupted) musk<tbb72/tbb72> ZDB-PUB-070212-37

Phenotype: synaptic assembly at neuromuscular junction
The assembly of a synapse at a neuromuscular junction.
Identifier: GO:0051124
Parent terms: is a synapse assembly; is a neuromuscular junction development; is a developmental growth
